Transcription factor: MKX (mohawk homeobox)
Species: Homo sapiens
Database: ChEA3, ARCHS4 co-expression library
Content: the 300 genes whose expression follows the factor's most closely across public RNA-seq samples

Co-expressed genes (300):
TWIST2, COL12A1, ADAM33, FSTL1, FRMD6, OXTR, CEMIP, ADGRA2, ACKR4, COL1A2, RECK, MRC2, COL16A1, GREM1, FBN1, COL1A1, TNFRSF11B, SULF1, LOX, CD248, WNT5A, MXRA5, PCOLCE, CAVIN1, COL6A2,
NEK7, MXRA8, FGF2, TRAM2, THBS1, PSG5, PARVA, FBLN2, MRGPRF, VASN, PDGFRB, EFEMP2, DDR2, MMP2, THBS2, PRRX1, COL5A1, TIMP2, ALDH1L2, LOXL2, LAMB2, NFATC4, FKBP9, EXT1, FBLN5,
COL6A1, CRIM1, CDH11, SERPINH1, GAS6, FKBP10, VEGFC, MYLK, THY1, PRRX2, CLMP, EHD2, TEAD1, PODN, COL6A3, GPR176, PTK7, MYOF, LAMC1, LOXL1, USP53, SH3PXD2A, TMEM119, KITLG, PRSS12,
EVC, ADAMTS1, CYBRD1, WNT5B, OSR2, HOXA11, CALD1, CKAP4, TBX3, SEPTIN11, SYDE1, GPX8, CCK, ITGBL1, DKK1, MEGF6, RCN3, AMOTL2, ITGA11, ADAMTS2, CLIC4, ALPK2, FBLN1, TWSG1, TNC,
CREB3L1, TPM4, ATP2B4, MYO1C, LRP1, SLIT3, IGFBP4, HDLBP, KIRREL1, GNG12, LAYN, COL5A2, ANTXR1, EMILIN1, MASP1, SSTR1, KCNK2, SOCS5, PCDH18, SSC5D, HEG1, CPZ, KANK2, CALU, IGFBP3,
ELN, PAMR1, STC2, LMO7, FAT1, ITGB1, AEBP1, BAG2, RAB23, LAMA4, PKD2, GAS1, RAB11FIP5, IGFBP5, MYL9, COLEC12, ITPRID2, ADAMTSL1, NTN4, COL15A1, DKK3, SEPTIN10, CAV1, LIMA1, TPM2,
SCARF2, FERMT2, CCN1, GLT8D2, C1R, TAGLN, SPARC, CPXM2, TRIO, MFGE8, AFAP1, CCDC80, KRT34, DSEL, MTCL1, RASSF8, PXDN, TMEM47, NDST1, P3H3, ROCK2, LPAR1, SGCD, MSRB3, GALNT5,
NFIX, AHRR, COPZ2, NIBAN2, ARHGEF17, CTSK, CYTH3, MARVELD1, FLNA, CCDC71L, TMTC1, KRTAP1-5, RAD23B, IRAG1, SETD7, ACTN1, SLC38A2, ATP8B2, RCN1, LTBP2, ARHGAP29, RARG, NID2, LAMA2, GPC1,
NID1, VGLL3, FN1, CNOT12, CTIF, TRNP1, SLC12A4, FMN2, OSMR, SH3BP4, CD151, COL8A1, HOXA13, FBN2, TRHDE, FAM114A1, DRAM1, AKAP12, TGFB1I1, IRS1, ADAM9, PDE1C, CITED2, NECTIN3, PLOD1,
FZD2, CNTNAP1, SHOX2, SEC61A1, ASPH, IL6ST, RAI14, LRRC15, DAB2, ZCCHC24, MME, BMP1, CUL4B, TSPAN4, TNS3, GLIS2, PTPN14, VIT, ZC3H7B, FGF5, CHST3, DOCK1, ABL1, MXRA7, POGLUT3,
PXDC1, PTPRK, TARS1, ADM, ARHGAP23, PCDHGB5, PDP1, PALM2AKAP2, CERCAM, SEMA3C, SNX18, SVEP1, TBX18, LRRC59, ZBTB47, MAP4, CCND1, COL3A1, PDLIM7, BDKRB2, CDC42EP1, C1S, MTND3P6, ATP10A, B4GALT2,
PTX3, TWIST1, B3GNT9, LUM, SASH1, LAMB1, TBX5, EXT2, CHPF2, TRAM1, ARCN1, PHLDB2, NBL1, KDELR3, LATS2, JCAD, PTPN11, MTHFD1L, MARCHF4, ICMT, IGFBP6, ATP8B1, ZNF469, SLC39A7, SYPL2
